Organism: Homo sapiens
Source: miEAA, GO Annotations indirect mature

microRNAs (284):
hsa-let-7b-5p, hsa-let-7c-3p, hsa-miR-1-3p, hsa-miR-106b-3p, hsa-miR-106b-5p, hsa-miR-1193, hsa-miR-1197, hsa-miR-1202, hsa-miR-1207-3p, hsa-miR-122-5p, hsa-miR-1227-3p, hsa-miR-1228-3p, hsa-miR-1243, hsa-miR-1249-5p, hsa-miR-1250-3p, hsa-miR-125b-2-3p, hsa-miR-1262, hsa-miR-1266-3p, hsa-miR-1267, hsa-miR-127-5p, hsa-miR-1271-3p, hsa-miR-128-3p, hsa-miR-1284, hsa-miR-129-5p, hsa-miR-1293,
hsa-miR-1305, hsa-miR-130b-5p, hsa-miR-133a-3p, hsa-miR-133b, hsa-miR-1343-3p, hsa-miR-1343-5p, hsa-miR-1468-3p, hsa-miR-146a-5p, hsa-miR-147a, hsa-miR-149-3p, hsa-miR-149-5p, hsa-miR-153-5p, hsa-miR-15a-5p, hsa-miR-15b-5p, hsa-miR-16-2-3p, hsa-miR-16-5p, hsa-miR-181b-5p, hsa-miR-185-5p, hsa-miR-186-5p, hsa-miR-193b-3p, hsa-miR-195-3p, hsa-miR-195-5p, hsa-miR-197-3p, hsa-miR-1976, hsa-miR-19a-3p,
hsa-miR-19b-3p, hsa-miR-206, hsa-miR-214-5p, hsa-miR-2681-5p, hsa-miR-27a-3p, hsa-miR-296-3p, hsa-miR-296-5p, hsa-miR-299-5p, hsa-miR-29a-3p, hsa-miR-29b-1-5p, hsa-miR-29b-3p, hsa-miR-30a-3p, hsa-miR-30d-3p, hsa-miR-30e-3p, hsa-miR-3121-5p, hsa-miR-3127-3p, hsa-miR-3140-3p, hsa-miR-3144-3p, hsa-miR-3145-5p, hsa-miR-3148, hsa-miR-3150a-3p, hsa-miR-3163, hsa-miR-3165, hsa-miR-3175, hsa-miR-3180-5p,
hsa-miR-3190-5p, hsa-miR-32-5p, hsa-miR-323b-3p, hsa-miR-324-5p, hsa-miR-329-5p, hsa-miR-331-3p, hsa-miR-335-3p, hsa-miR-335-5p, hsa-miR-3613-3p, hsa-miR-3621, hsa-miR-363-5p, hsa-miR-3654, hsa-miR-3662, hsa-miR-367-5p, hsa-miR-3672, hsa-miR-3689d, hsa-miR-3692-3p, hsa-miR-370-5p, hsa-miR-374a-5p, hsa-miR-374b-5p, hsa-miR-376a-5p, hsa-miR-377-3p, hsa-miR-377-5p, hsa-miR-378a-3p, hsa-miR-3911,
hsa-miR-3919, hsa-miR-3925-5p, hsa-miR-3926, hsa-miR-3940-3p, hsa-miR-3940-5p, hsa-miR-3972, hsa-miR-423-3p, hsa-miR-423-5p, hsa-miR-4251, hsa-miR-4258, hsa-miR-4262, hsa-miR-4265, hsa-miR-4267, hsa-miR-4271, hsa-miR-4275, hsa-miR-4279, hsa-miR-4282, hsa-miR-4296, hsa-miR-4303, hsa-miR-4306, hsa-miR-4322, hsa-miR-4329, hsa-miR-4421, hsa-miR-4433b-3p, hsa-miR-4445-5p,
hsa-miR-4453, hsa-miR-4483, hsa-miR-4495, hsa-miR-4507, hsa-miR-452-3p, hsa-miR-4520-2-3p, hsa-miR-4520-3p, hsa-miR-4533, hsa-miR-4537, hsa-miR-4538, hsa-miR-455-3p, hsa-miR-4644, hsa-miR-4652-3p, hsa-miR-4667-3p, hsa-miR-4667-5p, hsa-miR-4671-5p, hsa-miR-4681, hsa-miR-4700-5p, hsa-miR-4701-3p, hsa-miR-4713-5p, hsa-miR-4722-3p, hsa-miR-4722-5p, hsa-miR-4724-3p, hsa-miR-4725-3p, hsa-miR-4725-5p,
hsa-miR-4728-5p, hsa-miR-4731-3p, hsa-miR-4734, hsa-miR-4743-3p, hsa-miR-4747-5p, hsa-miR-4750-3p, hsa-miR-4755-3p, hsa-miR-4760-5p, hsa-miR-4768-3p, hsa-miR-4769-3p, hsa-miR-4773, hsa-miR-4789-3p, hsa-miR-4795-5p, hsa-miR-4801, hsa-miR-483-5p, hsa-miR-486-3p, hsa-miR-488-5p, hsa-miR-499a-3p, hsa-miR-499b-3p, hsa-miR-5006-5p, hsa-miR-508-5p, hsa-miR-5087, hsa-miR-5093, hsa-miR-512-5p, hsa-miR-5186,
hsa-miR-5192, hsa-miR-5196-5p, hsa-miR-520a-5p, hsa-miR-525-5p, hsa-miR-539-5p, hsa-miR-545-3p, hsa-miR-548at-5p, hsa-miR-548c-3p, hsa-miR-548p, hsa-miR-548s, hsa-miR-550a-3-5p, hsa-miR-550a-5p, hsa-miR-550b-2-5p, hsa-miR-5571-5p, hsa-miR-5585-3p, hsa-miR-5587-5p, hsa-miR-5687, hsa-miR-5692a, hsa-miR-5694, hsa-miR-5699-3p, hsa-miR-5701, hsa-miR-574-3p, hsa-miR-574-5p, hsa-miR-580-5p, hsa-miR-596,
hsa-miR-598-3p, hsa-miR-6086, hsa-miR-6128, hsa-miR-613, hsa-miR-6134, hsa-miR-615-3p, hsa-miR-616-3p, hsa-miR-624-3p, hsa-miR-629-3p, hsa-miR-644a, hsa-miR-6499-3p, hsa-miR-6507-3p, hsa-miR-651-3p, hsa-miR-6512-3p, hsa-miR-6514-3p, hsa-miR-6515-5p, hsa-miR-6516-5p, hsa-miR-652-3p, hsa-miR-660-3p, hsa-miR-665, hsa-miR-6720-5p, hsa-miR-6727-3p, hsa-miR-6732-3p, hsa-miR-6736-3p, hsa-miR-6736-5p,
hsa-miR-6740-5p, hsa-miR-6741-5p, hsa-miR-6742-3p, hsa-miR-6745, hsa-miR-6747-3p, hsa-miR-6755-3p, hsa-miR-6756-3p, hsa-miR-6756-5p, hsa-miR-6761-5p, hsa-miR-6763-5p, hsa-miR-6766-5p, hsa-miR-6780b-5p, hsa-miR-6782-3p, hsa-miR-6783-3p, hsa-miR-6783-5p, hsa-miR-6785-5p, hsa-miR-6797-5p, hsa-miR-6804-5p, hsa-miR-6811-3p, hsa-miR-6817-5p, hsa-miR-6825-5p, hsa-miR-6832-3p, hsa-miR-6839-3p, hsa-miR-6840-3p, hsa-miR-6849-3p,
hsa-miR-6851-5p, hsa-miR-6852-5p, hsa-miR-6864-3p, hsa-miR-6867-3p, hsa-miR-6867-5p, hsa-miR-6880-5p, hsa-miR-6883-5p, hsa-miR-6885-3p, hsa-miR-7-1-3p, hsa-miR-7-2-3p, hsa-miR-7-5p, hsa-miR-7106-5p, hsa-miR-7152-5p, hsa-miR-744-5p, hsa-miR-760, hsa-miR-765, hsa-miR-766-3p, hsa-miR-766-5p, hsa-miR-7702, hsa-miR-7845-5p, hsa-miR-7847-3p, hsa-miR-7854-3p, hsa-miR-7977, hsa-miR-8055, hsa-miR-8061,
hsa-miR-8071, hsa-miR-8089, hsa-miR-875-5p, hsa-miR-889-5p, hsa-miR-92a-1-5p, hsa-miR-92a-3p, hsa-miR-92b-3p, hsa-miR-939-3p, hsa-miR-939-5p

microRNA set: ion binding (GO:0043167)
